NEK6 (NIMA related kinase 6)
Homo sapiens, KEA3, GTEx.coexp library

Content: genes co-expressed with the kinase across GTEx samples

Co-expressed genes (300):
ZNF878, CBX3, AURKB, MIR5195, SEC24A, ATIC, LINC00471, LACTB2-AS1, EAF2, CCNI2, RRM2, LINC00158, XXYLT1-AS2, ALG10, ERH, CD70, ST6GAL1, ZFP69B, TMEM277P, FAM215A, SCIMP, SPC25, IFNA6, AP1S3, OAS3,
LINC01033, BORA, MKI67, DLGAP5, BAX, E2F7, OSTN-AS1, SLX4IP, PRR11, LINC01056, MCOLN2, FCRLB, CCNA2, AP3S1, PIK3AP1, WDHD1, RFC3, TPI1P2, IFNA2, CCR8, CENPK, AGPAT5, TNFRSF17, RPA3, LINC01694,
CD48, PARP1, HMX3, PIF1, LINC00996, P2RY10, C4orf46, GCC2-AS1, C5orf34, CD226, TCL1A, EDEM1, SNRPD1, PCNA, ORC6, ANKRD33B, PI4K2B, GCSAM, BTLA, SLC9A7, LGALS14, BLNK, SEMA7A, IL4I1, LRRC40,
PNOC, DEPDC1B, LMNB1, NUS1, PURPL, NRAS, XRCC2, POLQ, EME1, TEDC2, LINC01732, HLA-DPB2, CPOX, GPR55, RAD54B, IFIH1, RUMY1, TNFRSF8, NIPA2, PCLAF, IL9R, OR6S1, RUMY2, TLR10, SH3KBP1,
SKA1, NCBP2, TMSB15B-AS1, RNGTT, ZNF215, OAS2, SLAMF7, CD80, TEX9, FAM111B, AICDA, PPAT, CCR7, LY75, GTF2H3, EXO1, TIFA, ATAD5, CENPM, MTDH, TRAF3, POP1, POLR3K, POU2AF1, EIF2AK2,
GINS2, MIR3142HG, CENPA, HMHB1, BOLA2, TMSB4X, EED, IL23R, POLE2, GSDME, DCLRE1A, RAD51AP1, SP2-AS1, CLECL1, TNFRSF13B, HMMR, IRAG2, CCDC26, IL21R, ZNF625, TNF, TUBB, SLAMF1, MIR17HG, PAX5,
CIP2A, BFSP2, LINC03040, EML2-AS1, CSTF3-DT, TMX1, TTC41P, HESX1, HLA-DRA, NCR2, PGAM1, KLHL9, SFXN1, HS2ST1, PIK3CD-AS2, SLC39A9, MIR3681HG, KIF14, TNFSF9, TSPAN33, OCSTAMP, TIPIN, SPN, LINC01307, LSM6,
EBI3, CENPE, B3GNT2, WNT10A, MAD2L1, NFKBIE, RUMY4, LRP8-DT, ANP32E, FIRRE, SNORD17, SPIB, TNFSF11, DENND4A, LINC01058, SCARNA9, PGBD4, IGF2BP3, MTERF1, UBE2L6, CLEC2D, RPL22L1, NUSAP1, APELA, SNRPE,
POMK, ITGA4, WDFY4, TLK1, FBXO5, LINC02909, NCAPD2, GLYATL1B, ALG10B, ZCCHC7, ZMAT3, TAF1A-AS1, SLC16A1-AS1, CENPI, SGO1, OR2G6, HMSD, ZNF724, PGK1, TLR7, TRAF1, TMPO, DEPDC4, LTA, PUS10,
GTF2H2C, RHEBL1, IFI44L, STIL, GAPDH, PAICS, RAB3GAP2, STAT1, SGPP1, TMCC1-DT, UBE2J1, SHMT2, CD40, CDT1, MIR155HG, NEIL3, PLCG2, DCAF7, CHEK1, DNA2, ETV3L, MIR34AHG, ERCC6L, ZNF695, NEUROG2,
HELLS, NCAPG, CLEC17A, APOBEC3H, GINS4, BRCA2, TYMS, GPR15, SKP2, IKZF3, LPXN, OR2T3, LINC02539, STARD4, LINC01215, MND1, SMC2, HLA-DQA1, BCAS4, TNFRSF13C, LINC01572, ENO1, LINC01749, PMAIP1, ZC3H12D,
RAN, CLNK, ACTR2, ANGPTL6, IRF4, TMEM131L, SNHG3, FANCB, USP18, ZNF26, WDFY1, TCEA1, IRF5, STAP1, MTFR2, LINC01547, KIF2A, MGAT2, IKZF2, ESCO2, VOPP1, DTL, FCER2, MCM2, FCRLA
